oxidation-dependent protein catabolic process
Xenopus tropicalis, Gene Ontology annotations

The chemical reactions and pathways resulting in the breakdown of a protein or peptide by hydrolysis of its peptide bonds, initiated by the oxidation of one or more amino acid residues in the protein.

Identifier: GO:0070407
Synonyms: oxidation-dependent protein breakdown; oxidation-dependent protein catabolism; oxidation-dependent protein degradation; oxidation-dependent proteolysis; oxidized protein catabolic process
Parent terms: is a modification-dependent protein catabolic process
Aspect: biological process
Evidence codes: IEA electronic annotation

Genes annotated directly (1):
- lonp1 (lon peptidase 1, mitochondrial): acts upstream of or within, IEA
